Organism: Rattus norvegicus
Source: Rat Genome Database disease ontology annotations
Evidence codes: ISO sequence orthology

Genes annotated directly (1):
- Uqcc3 (ubiquinol-cytochrome c reductase complex assembly factor 3): ISO from OMIM

Disease: mitochondrial complex III deficiency nuclear type 9
A mitochondrial complex III deficiency that has material basis in homozygous mutation in the UQCC3 gene on chromosome 11q12.
Identifier: DOID:0080118
Synonyms: MC3DN9
Parent terms: is a mitochondrial complex III deficiency
